Organism: Mus musculus
Source: miEAA, miRTarBase mature

microRNAs (2):
- mmu-miR-9-5p
- mmu-miR-136-5p

microRNA set: Npc1
